# junctional epidermolysis bullosa non-Herlitz type

Organism: Drosophila melanogaster
Source: Alliance of Genome Resources disease annotations
Evidence codes: IEA electronic annotation

A junctional epidermolysis bullosa characterized by skin and mucosal blistering, nail dystrophy or nail absence and enamel hypoplasia and that has material basis in homozygous or compound heterozygous mutation in several genes including COL17A1, ITGB4 and the 3 genes that encode the subunits of laminin-5: LAMA3, LAMB3, and LAMC2. The non-Herlitz type is less severe than the related Herlitz type of junctional epidermolysis bullosa.

Associated genes (3):
- Itgbn (Integrin betanu subunit): implicated via orthology, IEA based on Itgb4 (Mmu)
- LanA (Laminin A): implicated via orthology, IEA based on Lama3 (Mmu)
- LanB2 (Laminin B2): implicated via orthology, IEA based on Lamc2 (Mmu)

Identifier: DOID:0060738
Synonyms: epidermolysis bullosa junctionalis, Disentis type; epidermolysis bullosa junctionalis, non-Herlitz type; epidermolysis bullosa junctionalis, severe nonlethal; generalized junctional epidermolysis bullosa, non-Herlitz type; JEB-nH gen; JEN-nH
Parent terms: is a autosomal recessive disease; is a junctional epidermolysis bullosa
